HP_LARGE_HANDS
Homo sapiens, MSigDB 2026.2.Hs, Human Phenotype Ontology

Large hands

Exact source: HP:0001176

Members (33):
PEX6, EZH2, GNPNAT1, KDM5C, SUZ12, PHF8, ZFX, EED, MEN1, APC2, SDHB, ASNS, RNU4ATAC, SHANK3, AGPAT2, GPR101, PPP2R3C, INSR, PACS1, RPS6KA3, HERC1, SDHC, PEX1, BSCL2, ARCN1,
AIP, NF1, POLR3A, PIGL, NSD1, POR, KIT, FIBP
